regulation of metabolic process
Homo sapiens, Harmonizome dataset GO Biological Process Annotations 2025

Any process that modulates the frequency, rate or extent of the chemical reactions and pathways within a cell or an organism. (Gene Ontology, GO_0019222)

Link: http://amigo.geneontology.org/amigo/term/GO:0019222
Set type: biological process
Association: gene-biological process associations from curated gene annotations
Measurement: association by literature curation

Genes (56):
ARF4, BCO2, BRIP1, CHCHD2, COQ7, CXXC5, CYP1B1, EIF6, FOXM1, GNB3, GPR119, GPR12, GPR3, GPR6, HTN1, IFNG, LPAR1, LPAR2, LPAR3, LRRK2, MC1R, MC2R, MC3R, MC4R, MC5R,
MFAP4, MPV17, NCOR2, NOXA1, NOXO1, PARL, PCDHA4, PCDHA6, PDK2, PDK3, PDK4, PID1, PINK1, PPARA, PRKN, PWWP2B, RAC2, RBPJ, RNASE1, RNF34, RNF41, S1PR1, S1PR2, S1PR3, S1PR4,
S1PR5, SELENOS, SLC25A44, STK17A, TCF7L2, TNF
